# adenylosuccinate synthase activity

Organism: Drosophila melanogaster
Source: Gene Ontology annotations
Aspect: molecular function
Evidence codes: IBA biological aspect of ancestor; IEA electronic annotation

Catalysis of the reaction: L-aspartate + GTP + IMP = N(6)-(1,2-dicarboxyethyl)-AMP + GDP + 3 H+ + phosphate.

Genes annotated directly (1):
- Adss (Adenylosuccinate synthetase): enables, IEA; IBA

Identifier: GO:0004019
Parent terms: is a ligase activity, forming carbon-nitrogen bonds
